Organism: Homo sapiens
Source: MSigDB 2026.2.Hs, GO biological process

Members (18):
- GPR6 (G protein-coupled receptor 6)
- SCARB1 (scavenger receptor class B member 1)
- S1PR2 (sphingosine-1-phosphate receptor 2)
- PIK3CG (phosphatidylinositol-4,5-bisphosphate 3-kinase catalytic subunit gamma)
- SPHK2 (sphingosine kinase 2)
- AKT1 (AKT serine/threonine kinase 1)
- SPNS2 (SPNS lysolipid transporter 2, sphingosine-1-phosphate)
- RAC1 (Rac family small GTPase 1)
- PIK3CB (phosphatidylinositol-4,5-bisphosphate 3-kinase catalytic subunit beta)
- S1PR5 (sphingosine-1-phosphate receptor 5)
- EZR (ezrin)
- S1PR1 (sphingosine-1-phosphate receptor 1)
- S1PR3 (sphingosine-1-phosphate receptor 3)
- MFSD2B (MFSD2 lysolipid transporter B, sphingolipid)
- S1PR4 (sphingosine-1-phosphate receptor 4)
- GPR12 (G protein-coupled receptor 12)
- SPHK1 (sphingosine kinase 1)
- GPR3 (G protein-coupled receptor 3)

Gene list: GOBP_SPHINGOLIPID_MEDIATED_SIGNALING_PATHWAY
sphingolipid mediated signaling pathway
Exact source: GO:0090520
